# FOXL2 human tf ARCHS4 coexpression

Organism: Homo sapiens
Source: Enrichr library ARCHS4 TFs Coexp
Set type: genes whose expression correlates most with the named gene across public RNA-seq samples
Resource: http://amp.pharm.mssm.edu/archs4

Genes (299):
KLF11, LIMA1, PPT2-EGFL8, GS1-600G8.4, ABCC3, CNN2P1, GGT1, GADD45A, HIGD1B, TUFM, TRIM60, SRP68, XXBAC-BCX105D18.9, MINDY4, FAM86JP, PLEC, ZNF497, GPR160, MIEF1, PAGE5, CIZ1, CDC45, TGM2, NFYC, RNF103,
SLC2A4RG, GTF2IRD1, CTC-281F24.2, MST1R, SUMO2P10, NOC2L, LY6K, DGCR2, ITGB5, CTU1, SLFN12, RAB3IL1, BRPF3, CFAP20, MAPK1, CTAG2, KMT5A, HSPA8P16, CRTAP, SYDE1, BCAR1, PIEZO1, TMEM260, EVPL, GPER1,
NPIPA2, RBMS2, NMU, RPL14P3, NAA11, EXOC3L2, GTF2A1, EDAR, PHF19, SSTR5, TKTL1, MSLNL, SIX1, WFIKKN2, GRIN2D, SARNP, STRA6, ADGRF2P, HDAC1, NBPF13P, CNOT12, ALG9, MTHFR, LRRFIP2, PIWIL4,
CCDC144CP, ISL2, WFS1, DVL1, IGFBP7, UAP1, VAMP3, KDM1A, TMTC4, CHST2, PASD1, SLC25A31, TWIST2, LRP5, RIN1, TNFRSF6B, AC017079.4, SLC25A1, HBZ, ZBED10P, YY2, PIWIL2, CH17-472G23.4, HS3ST1, CHPF,
CALD1, NECAB3, FOXL1, CYP2S1, PRAME, LRFN4, PLXDC1, IRS2, DPPA2, SERPINH1, DCAF4L2, LZTR1, CCDC3, TOR4A, RTL10, PADI3, CPT1A, CLDN2, CH17-53B9.2, AHRR, SCAF1, VENTXP3, SMC6, PYCR1, SLC4A2,
DSCR4, ANTXR1, PDE8A, MRC2, NID1, ZBTB39, MSLN, SNRNP48, ACBD6, CPZ, RP11-241F15.10, DCAF4L1, FGFRL1, AC013470.8, RP11-349N19.2, ADM2, PSMA8, UGT1A10, FOXL2NB, PAX1, NEK9, CT55, MAGEB2, RP11-797H7.1, SSX6P,
PLXNB2, PTH, PCDH1, HMBS, PBDC1, APLP2, LTBP3, PLCD3, MAGEA6, CIMAP1C, F8A2, SIX5, LAMB2, TUFMP1, UBAC1, ZNF436, ZSWIM2, FAM178B, ANGPT2, PAGE1, NFATC4, PMEPA1, CPED1, RP11-371E8.4, ADRA1B,
ELFN2, KIAA2013, ITGB4, SLCO4A1, ADRA2C, POFUT2, ZNF598, TIMP2, EPHA2, HBG2, NR2F6, GAGE2E, ALDH1A2, SLC52A2, MTCO3P12, BCHE, RP5-859M6.1, OR7E47P, NUP133, FERMT2, HHAT, RP11-69M1.3, ANKIB1, PCDH18, RGS5,
ISLR, ABL1, GPX8, CPNE7, LAMA5, GAGE1, KCMF1, SNAI2, AC009414.1, DAQB-143M3.10, ABCB10P4, HSPD1P5, CTCFL, CYP4Z1, TBC1D10B, TUBAP2, ENDOD1, RPL23AP59, FOXF2, ULBP1, PARD3, PTPN23, RP3-426I6.2, FRMD8, VARS1,
ING1, PDGFRB, IKZF4, OPLAH, TSPYL6, SLC1A5, DCAF12L1, MMP28, SNX33, NUP214, GALNT2, GAGE2A, MTCO2P12, ZBTB45P2, INPPL1, INTS1, JUN, TMEM51, KCNJ8, ITGA1, SHROOM3, DEFB109A, HEXIM1, KCNH2, GLP2R,
RPS6P2, PCNX3, OR51B5, EPM2AIP1, ADAMTS14, KIFC3, ITGA3, ACTN4, ACSM3, HEY2, KANK2, PROK1, SAGE1, NOSTRIN, MPHOSPH10, NHERF2, COL9A1, CTD-2158P22.1, ILRUN, UACA, TNRC18, MAGEA12, OSR2, CYB5R2, AP000347.2,
QNG1, RP11-1137G4.4, RHOXF2, NCOR2, RP11-844P9.2, FAM182B, MB21D2, SUMO2P1, BPIFA2, MYLK, RPL23P2, MRGPRF, KLHL23, AC108938.5, RPL21P107, PRSS56, RP11-690D19.1, STARD13, ADAMTS18, DSCR8, KIRREL1, PPIL2, GJC1, RP4-613B23.5
